Relations of Homo sapiens WBP11 in curated interaction databases, through Pathway Commons

WBP11 interacts with ACTC1 (BioGRID) [PMID 30890647]; ANAPC15 (BioGRID) [PMID 33961781]; ANKRD50 (BioGRID) [PMID 33961781]; APBB1 (BioGRID) [PMID 16055720]; ARF1 (IntAct/BioGRID/HPRD) [PMID 16169070]; ARF4 (BioGRID) [PMID 35271311]; ARHGEF1 (IntAct/BioGRID) [PMID 32203420]; ARHGEF19 (IntAct/BioGRID) [PMID 32203420]; ATP6AP2 (BioGRID) [PMID 35271311]; BMI1 (IntAct/BioGRID) [PMID 24457600, 34316702]; BRD4 (BioGRID) [PMID 32416067, 35987950]; C5orf22 (IntAct/BioGRID/HPRD) [PMID 16189514, 28514442, 32296183, 33961781]; CAVIN2 (BioGRID) [PMID 35831314]; CD2BP2 (IntAct/BioGRID/HPRD) [PMID 16000308, 28561026]; CELF1 (BioGRID) [PMID 29395067]; CFAP141 (BioGRID) [PMID 33961781]; CHD4 (BioGRID) [PMID 28977666]; COL8A1 (BioGRID) [PMID 33961781]; COPS2 (BioGRID) [PMID 35831314]; CPSF6 (BioGRID) [PMID 22939629]; CTNNBL1 (IntAct/BioGRID) [PMID 22365833]; DDX17 (IntAct/BioGRID/HPRD) [PMID 16189514, 22365833, 34133714]; DDX23 (BioGRID) [PMID 34079125]; DDX5 (IntAct/BioGRID) [PMID 22365833]; DHX8 (BioGRID) [PMID 34079125].
WBP11 interacts with DNAJC8 (BioGRID) [PMID 33957083]; E2F1 (BIND) [PMID 12808131]; EED (BioGRID) [PMID 37689310]; EEF1G (BioGRID) [PMID 35831314]; EFTUD2 (BioGRID) [PMID 28515276]; EHHADH (BioGRID) [PMID 33961781]; ELAVL1 (BioGRID) [PMID 29395067]; EP300 (BioGRID) [PMID 30110629, 33742100]; ESR2 (BioGRID) [PMID 29509190]; EWSR1 (BioGRID) [PMID 24999758]; EZH1 (BioGRID) [PMID 33961781]; EZH2 (BioGRID) [PMID 27634302]; FYN (IntAct/BioGRID) [PMID 25416956]; GAGE5 (BioGRID) [PMID 33961781]; GIGYF2 (IntAct/HPRD) [PMID 16120600]; GNL2 (BioGRID) [PMID 33961781]; GRB2 (IntAct/BioGRID) [PMID 21988832, 25416956]; H2AJ (BioGRID) [PMID 33961781]; HADHA (BioGRID) [PMID 35831314]; HDLBP (BioGRID) [PMID 36244648]; HECW2 (BioGRID) [PMID 24163370]; HSD3B2 (IntAct/BioGRID) [PMID 28514442]; HSPA1A (BioGRID) [PMID 32687490]; HSPA1B (BioGRID) [PMID 32687490]; HSPA7 (BioGRID) [PMID 32687490].
WBP11 interacts with ID2 (IntAct/BioGRID) [PMID 28514442]; IFI27L1 (BioGRID) [PMID 33961781]; IFI6 (BioGRID) [PMID 33961781]; ITSN1 (IntAct/BioGRID) [PMID 18654987, 35914814]; JPH4 (IntAct/BioGRID) [PMID 28514442]; JUN (IntAct) [PMID 25609649]; KHDRBS1 (BioGRID) [PMID 26344197]; KIF26B (IntAct/BioGRID) [PMID 26496610]; LINC02910 (BioGRID) [PMID 33961781]; LMNB1 (BioGRID) [PMID 35271311]; LSM2 (BioGRID) [PMID 29395067]; LSM4 (BioGRID) [PMID 29395067]; MAB21L2 (BioGRID) [PMID 33961781]; MAP1B (BioGRID) [PMID 35831314]; MAP1LC3B (BioGRID) [PMID 31006538]; MAPKAPK2 (BioGRID) [PMID 33961781]; MAPT (IntAct) [PMID 35063084]; MCRS1 (IntAct/BioGRID/HPRD) [PMID 16189514, 32296183]; MED16 (BioGRID) [PMID 26344197]; MORF4L1 (IntAct) [PMID 32296183]; MORN4 (IntAct/BioGRID) [PMID 32296183]; MOV10 (BioGRID) [PMID 22658674]; MYC (BioGRID) [PMID 35013218, 36424410]; MYCN (BioGRID) [PMID 35013218]; NCF1 (HPRD) [PMID 11375989].
WBP11 interacts with NCK2 (IntAct/BioGRID/HPRD) [PMID 16189514]; NGB (BioGRID) [PMID 31405213]; NIPSNAP2 (IntAct/BioGRID) [PMID 26496610]; NOD2 (BioGRID) [PMID 27812135]; NTRK1 (BioGRID) [PMID 25921289]; NUP50 (BioGRID) [PMID 34079125]; NUPR1 (BioGRID) [PMID 32780723]; NXF1 (BioGRID) [PMID 22658674, 29395067]; OBSL1 (BioGRID) [PMID 24711643]; PARK7 (IntAct/BioGRID) [PMID 29128334]; PCBP1 (IntAct) [PMID 16713569]; PCBP4 (BioGRID) [PMID 34133714]; PEA15 (BioGRID) [PMID 33961781]; PEBP1 (BioGRID) [PMID 31536960]; PIK3R1 (HPRD) [PMID 11375989]; PML (BioGRID) [PMID 34795231]; POLR1G (BioGRID) [PMID 34079125]; PPM1G (BioGRID) [PMID 35831314]; PPP1CA (IntAct/BioGRID) [PMID 22321011, 22365833, 26186194, 27173435, 27880917, 28514442 and 1 more]; PPP1CB (IntAct/BioGRID/HPRD) [PMID 14640981, 27173435]; PPP1CC (IntAct/BioGRID/HPRD) [PMID 14640981, 23080069, 26186194, 27880917, 28514442, 30344098 and 1 more]; PPP1R7 (IntAct/BioGRID) [PMID 27173435]; PQBP1 (BIND/IntAct/BioGRID/HPRD) [PMID 10593949, 11054566, 16713569, 25416956, 26344197, 27314904 and 2 more]; PRMT2 (IntAct) [PMID 35914814]; PRPF40A (HPRD) [PMID 10744724].
WBP11 interacts with PRPF8 (BioGRID) [PMID 28515276]; PSENEN (BioGRID) [PMID 33961781]; PYHIN1 (BioGRID) [PMID 28077445]; RAF1 (BioGRID) [PMID 36244648]; RBM39 (BioGRID) [PMID 28302793]; RBM5 (IntAct/BioGRID) [PMID 22365833]; RC3H2 (BioGRID) [PMID 30209976]; RPL31 (BioGRID) [PMID 34079125]; RSPH1 (IntAct) [PMID 35914814]; RTN4IP1 (IntAct/BioGRID/HPRD) [PMID 16189514]; RUNX1T1 (IntAct/BioGRID/HPRD) [PMID 16189514, 32296183]; RUSF1 (BioGRID) [PMID 33961781]; SEC23A (IntAct/BioGRID) [PMID 32296183]; SF3A2 (IntAct/BioGRID) [PMID 17332742]; SFPQ (BioGRID) [PMID 26344197]; SH3BP1 (IntAct/BioGRID) [PMID 32203420]; SNRNP40 (BioGRID) [PMID 37689310]; SNRPB2 (BioGRID) [PMID 22939629]; SP7 (IntAct/BioGRID) [PMID 35140242]; SPCS1 (BioGRID) [PMID 33961781]; SRC (HPRD) [PMID 11375989]; SRPK2 (BioGRID) [PMID 35831314]; SRRM2 (BioGRID) [PMID 35831314]; STK17B (IntAct/BioGRID) [PMID 26496610]; SUPT5H (BioGRID) [PMID 35831314].
WBP11 interacts with TAF1 (BIND) [PMID 12808131]; TAGLN (IntAct) [PMID 32774160]; TAS2R42 (BioGRID) [PMID 33961781]; TCEAL7 (BioGRID) [PMID 33961781]; TERF2IP (BioGRID) [PMID 34079125]; TESC (IntAct/BioGRID) [PMID 25416956]; TIPARP (BioGRID) [PMID 35439318]; TMSB4Y (BioGRID) [PMID 33961781]; TNIP2 (BioGRID) [PMID 27609421]; TRAF4 (IntAct/BioGRID) [PMID 25416956]; TRIM67 (BioGRID) [PMID 36215168]; TRIP10 (IntAct/BioGRID/HPRD) [PMID 16189514]; TRMT10C (BioGRID) [PMID 35831314]; TUBA8 (BioGRID) [PMID 33961781]; UBASH3A (IntAct/BioGRID) [PMID 32296183]; UBL5 (IntAct) [PMID 25092792]; UBR4 (BioGRID) [PMID 35831314]; UPF3B (BioGRID) [PMID 22939629]; VIM (HPRD) [PMID 11375989]; WBP4 (IntAct/BioGRID) [PMID 16055720, 28838205, 34133714]; XPO1 (BioGRID) [PMID 35271311]; ZC3H13 (BioGRID) [PMID 22939629]; ZC3H18 (BioGRID) [PMID 29298432]; ZNF330 (BioGRID) [PMID 34079125]; ZNF746 (BioGRID) [PMID 25315684].
WBP11 interacts with ZRANB1 (BioGRID) [PMID 35944360].
WBP11 is in a complex with ACIN1 (CORUM) [PMID 12226669]; ALYREF (CORUM) [PMID 12226669]; AQR (CORUM) [PMID 12226669]; BCAS2 (CORUM) [PMID 12226669]; BUD13 (CORUM) [PMID 12226669]; BUD31 (CORUM) [PMID 12226669]; CACTIN (CORUM) [PMID 12226669]; CD2BP2 (CORUM) [PMID 12226669]; CDC40 (CORUM) [PMID 12226669]; CDC5L (CORUM) [PMID 12226669]; CDK12 (CORUM) [PMID 12226669]; CFAP20 (CORUM) [PMID 12226669]; CIRBP (CORUM) [PMID 12226669]; CPSF6 (CORUM) [PMID 12226669]; CRNKL1 (CORUM) [PMID 12226669]; CTNNBL1 (CORUM) [PMID 12226669]; CWC15 (CORUM) [PMID 12226669]; CWC22 (CORUM) [PMID 12226669]; DDX17 (CORUM) [PMID 12226669]; DDX23 (CORUM) [PMID 12226669]; DDX39B (CORUM) [PMID 12226669]; DDX3X (CORUM) [PMID 12226669]; DDX41 (CORUM) [PMID 12226669]; DDX46 (CORUM) [PMID 12226669]; DDX5 (CORUM) [PMID 12226669].
WBP11 is in a complex with DHX15 (CORUM) [PMID 12226669]; DHX16 (CORUM) [PMID 12226669]; DHX38 (CORUM) [PMID 12226669]; DHX8 (CORUM) [PMID 12226669]; DHX9 (CORUM) [PMID 12226669]; DNAJC8 (CORUM) [PMID 12226669]; EFTUD2 (CORUM) [PMID 12226669]; EIF4A3 (CORUM) [PMID 12226669]; ESS2 (CORUM) [PMID 12226669]; HTATSF1 (CORUM) [PMID 12226669]; IGF2BP3 (CORUM) [PMID 12226669]; IK (CORUM) [PMID 12226669]; ISY1 (CORUM) [PMID 12226669]; LSM2 (CORUM) [PMID 12226669]; LSM3 (CORUM) [PMID 12226669]; LSM4 (CORUM) [PMID 12226669]; LSM6 (CORUM) [PMID 12226669]; LSM7 (CORUM) [PMID 12226669]; LUC7L3 (CORUM) [PMID 12226669]; MAGOH (CORUM) [PMID 12226669]; MFAP1 (CORUM) [PMID 12226669]; MOV10 (CORUM) [PMID 12226669]; MTREX (CORUM) [PMID 12226669]; NCBP1 (CORUM) [PMID 12226669]; NCBP2 (CORUM) [PMID 12226669].
WBP11 is in a complex with NUDT21 (CORUM) [PMID 12226669]; PABPC1 (CORUM) [PMID 12226669]; PAXBP1 (CORUM) [PMID 12226669]; PLRG1 (CORUM) [PMID 12226669]; PPIE (CORUM) [PMID 12226669]; PPIH (CORUM) [PMID 12226669]; PPIL1 (CORUM) [PMID 12226669]; PPIL2 (CORUM) [PMID 12226669]; PPIL3 (CORUM) [PMID 12226669]; PPM1G (CORUM) [PMID 12226669]; PPWD1 (CORUM) [PMID 12226669]; PRP4K (CORUM) [PMID 12226669]; PRPF18 (CORUM) [PMID 12226669]; PRPF19 (CORUM) [PMID 12226669]; PRPF3 (CORUM) [PMID 12226669]; PRPF31 (CORUM) [PMID 12226669]; PRPF4 (CORUM) [PMID 12226669]; PRPF40A (CORUM) [PMID 12226669]; PRPF6 (CORUM) [PMID 12226669]; PRPF8 (CORUM) [PMID 12226669]; PUF60 (CORUM) [PMID 12226669]; RBM15 (CORUM) [PMID 12226669]; RBM17 (CORUM) [PMID 12226669]; RBM22 (CORUM) [PMID 12226669]; RBM25 (CORUM) [PMID 12226669].
WBP11 is in a complex with RBM39 (CORUM) [PMID 12226669]; RBM8A (CORUM) [PMID 12226669]; RNPS1 (CORUM) [PMID 12226669]; SART1 (CORUM) [PMID 12226669]; SF1 (CORUM) [PMID 12226669]; SF3A1 (CORUM) [PMID 12226669]; SF3A2 (CORUM) [PMID 12226669]; SF3A3 (CORUM) [PMID 12226669]; SF3B1 (CORUM) [PMID 12226669]; SF3B2 (CORUM) [PMID 12226669]; SF3B3 (CORUM) [PMID 12226669]; SF3B4 (CORUM) [PMID 12226669]; SF3B6 (CORUM) [PMID 12226669]; SLU7 (CORUM) [PMID 12226669]; SMNDC1 (CORUM) [PMID 12226669]; SMU1 (CORUM) [PMID 12226669]; SNRNP200 (CORUM) [PMID 12226669]; SNRNP27 (CORUM) [PMID 12226669]; SNRNP40 (CORUM) [PMID 12226669]; SNRNP70 (CORUM) [PMID 12226669]; SNRPA (CORUM) [PMID 12226669]; SNRPA1 (CORUM) [PMID 12226669]; SNRPB (CORUM) [PMID 12226669]; SNRPB2 (CORUM) [PMID 12226669]; SNRPC (CORUM) [PMID 12226669].
WBP11 is in a complex with SNRPD1 (CORUM) [PMID 12226669]; SNRPD2 (CORUM) [PMID 12226669]; SNRPD3 (CORUM) [PMID 12226669]; SNRPE (CORUM) [PMID 12226669]; SNRPF (CORUM) [PMID 12226669]; SNRPG (CORUM) [PMID 12226669]; SNU13 (CORUM) [PMID 12226669]; SNW1 (CORUM) [PMID 12226669]; SPEN (CORUM) [PMID 12226669]; SRRM1 (CORUM) [PMID 12226669]; SRRM2 (CORUM) [PMID 12226669]; SRRT (CORUM) [PMID 12226669]; SRSF1 (CORUM) [PMID 12226669]; SRSF11 (CORUM) [PMID 12226669]; SRSF2 (CORUM) [PMID 12226669]; SRSF3 (CORUM) [PMID 12226669]; SRSF4 (CORUM) [PMID 12226669]; SRSF5 (CORUM) [PMID 12226669]; SRSF6 (CORUM) [PMID 12226669]; SRSF7 (CORUM) [PMID 12226669]; SRSF9 (CORUM) [PMID 12226669]; SYF2 (CORUM) [PMID 12226669]; TCERG1 (CORUM) [PMID 12226669]; TFIP11 (CORUM) [PMID 12226669]; THOC1 (CORUM) [PMID 12226669].
WBP11 is in a complex with THOC2 (CORUM) [PMID 12226669]; THOC3 (CORUM) [PMID 12226669]; THOC5 (CORUM) [PMID 12226669]; THOC6 (CORUM) [PMID 12226669]; THOC7 (CORUM) [PMID 12226669]; TRA2B (CORUM) [PMID 12226669]; TRIR (CORUM) [PMID 12226669]; TXNL4A (CORUM) [PMID 12226669]; U2AF1 (CORUM) [PMID 12226669]; U2AF2 (CORUM) [PMID 12226669]; U2SURP (CORUM) [PMID 12226669]; USP39 (CORUM) [PMID 12226669]; VIRMA (CORUM) [PMID 12226669]; WTAP (CORUM) [PMID 12226669]; XAB2 (CORUM) [PMID 12226669]; ZNF207 (CORUM) [PMID 12226669].